Gene list: adamts2
Species: Homo sapiens
Database: Harmonizome dataset GeneRIF Biological Term Annotations
Description: ADAM metallopeptidase with thrombospondin type 1 motif, 2. This gene encodes a member of the ADAMTS (a disintegrin and metalloproteinase with thrombospondin motifs) protein family. Members of the family share several distinct protein modules, including a propeptide region, a metalloproteinase domain, a disintegrin-like domain, and a thrombospondin type 1 (TS) motif. Individual members of this family differ in the number of C-terminal TS motifs, and some have unique C-terminal domains. The enzyme encoded by this gene excises the N-propeptide of type I, type II and type V procollagens. Mutations in this gene cause Ehlers-Danlos syndrome type VIIC, a recessively inherited connective-tissue disorder. Alternative splicing results in multiple transcript variants. [provided by RefSeq, Jul 2010] (NCBI Entrez Gene Database, 9509)
Set type: biological term
Association: gene-biological term associations from literature-supported statements describing functions of genes
Measurement: association by literature curation

Genes (7):
- ADAMTS13 (ADAM metallopeptidase with thrombospondin type 1 motif 13)
- IL6 (interleukin 6)
- ADAMTS14 (ADAM metallopeptidase with thrombospondin type 1 motif 14)
- ADAMTS2 (ADAM metallopeptidase with thrombospondin type 1 motif 2)
- ADAMTS4 (ADAM metallopeptidase with thrombospondin type 1 motif 4)
- TIMP3 (TIMP metallopeptidase inhibitor 3)
- ADAMTS3 (ADAM metallopeptidase with thrombospondin type 1 motif 3)
